# benign recurrent intrahepatic cholestasis 1

Organism: Rattus norvegicus
Source: Rat Genome Database disease ontology annotations
Evidence codes: ISO sequence orthology

A benign recurrent intrahepatic cholestasis characterized by typically autosomal recessive inheritance that has material basis in mutation in the ATP8B1 gene on chromosome 18q.

Genes annotated directly (1):
- Atp8b1 (ATPase phospholipid transporting 8B1): ISO from OMIM; ISO from ClinVar PMID:15239083; ISO PMID:9918928

Identifier: DOID:0070231
Synonyms: BENIGN RECURRENT INTRAHEPATIC CHOLESTASIS TYPE 1; BRIC1; BRIC type 1; Summerskill syndrome
Parent terms: is a autosomal recessive disease; is a benign recurrent intrahepatic cholestasis
